# glycerate kinase activity

Organism: Arabidopsis thaliana
Source: Gene Ontology annotations
Aspect: molecular function
Evidence codes: IBA biological aspect of ancestor; IDA direct assay; IEA electronic annotation

Catalysis of the reaction: D-glycerate + ATP = 3-phospho-D-glycerate + ADP + 2 H+.

Genes annotated directly (1):
- AT1G80380 (P-loop containing nucleoside triphosphate hydrolases superfamily protein): enables, IDA PMID:15980259; IEA; IBA

Identifier: GO:0008887
Parent terms: is a kinase activity; is a phosphotransferase activity, alcohol group as acceptor
